Organism: Homo sapiens
Source: Enrichr library Rare Diseases GeneRIF ARCHS4 Predictions
Set type: genes associated with a disease
Resource: https://www.ncbi.nlm.nih.gov/gene/about-generif

Genes (200):
ABCD1, ACP2, ACP5, ACSL1, ADA2, ADAP2, AMPD3, ANXA11, AP5B1, ARAP1, ARHGAP31, ARHGEF11, ARHGEF2, BCL3, C1QA, C1QC, C3AR1, C5AR1, CAPG, CCR1, CCR5, CCRL2, CD14, CD163, CD4,
CD68, CEBPB, CHMP4B, CHST15, CLCN7, CMKLR1, CREG1, CSF1R, CTSA, CTSB, CTSD, CTSH, CTSL, CTSS, CTSZ, CXCL16, CYBB, CYP27A1, DRAM1, EFHD2, EHBP1L1, EHD1, ELF4, EMILIN2, ENG,
FAM20C, FCER1G, FCGRT, FLVCR2, FOLR2, FPR3, FTH1, FTL, FUCA1, FURIN, GAA, GAK, GM2A, GNAI2, GNS, GPR84, GRINA, GRN, HCK, HEXB, HK3, HMOX1, ICAM1, IER3, IFI30,
IFNGR2, IGF2R, IL13RA1, ISY1-RAB43, ITGAM, ITGAX, LACTB, LAMP1, LAPTM5, LASP1, LGALS9, LGMN, LHFPL2, LILRB2, LILRB3, LILRB4, LILRB5, LITAF, LRP10, MAN2B1, MAP2K3, MAPKAPK2, METRNL, MGAT1, MMP14,
MMP19, MMP9, MOB3C, MSC, MVP, MYO9B, NAGLU, NCF2, NFKB2, NINJ1, NPC2, NPL, NR1H3, NUCB1, OGFR, OSCAR, OSGIN1, PFKFB3, PI4K2A, PIK3AP1, PIK3R5, PILRA, PKD2L1, PLA2G7, PLAUR,
PLD3, PLEKHM2, PLEKHO2, PNPLA6, PPARD, PPP1R18, PRKCD, PSAP, RAB20, RAB35, RAB5C, RAB7B, RAPGEF1, RELB, RNASE1, RNF19B, RXRA, SBNO2, SDF4, SECTM1, SIGLEC1, SIGLEC9, SIRPA, SLAMF8, SLC15A3,
SLC16A3, SLC2A6, SLC36A1, SLC37A2, SLC43A2, SLC49A3, SLC7A7, SLCO2B1, SPHK1, SPI1, SPSB1, SQOR, SQSTM1, SRC, STAB1, STK40, TBC1D2, TBC1D2B, TCIRG1, TFE3, TGFB1, TGOLN2, TICAM1, TLN1, TLR2,
TLR4, TMBIM1, TMEM127, TMEM51, TNFAIP2, TNFRSF14, TNFRSF1A, TNFRSF1B, TNIP1, TNS3, TOM1, TPCN1, TPP1, TREM2, TRIM25, TSPAN4, TYMP, TYROBP, UNC93B1, VASP, VSIG4, WDR81, ZC3H12A, ZDHHC5, ZYX

Gene set: Gaucher disease
